Organism: Homo sapiens
Source: Enrichr library Jensen COMPARTMENTS
Set type: proteins located in a subcellular compartment
Resource: http://compartments.jensenlab.org/

Genes (95):
- NPC1L1 (NPC1 like intracellular cholesterol transporter 1)
- CLIC1 (CLIC family member 1)
- ANKS4B (ankyrin repeat and sterile alpha motif domain containing 4B)
- SLC6A18 (solute carrier family 6 member 18)
- PEX19 (peroxisomal biogenesis factor 19)
- ATP7A (ATPase copper transporting alpha)
- CDHR5 (cadherin related family member 5)
- SLC2A2 (solute carrier family 2 member 2)
- SLC15A1 (solute carrier family 15 member 1)
- HSP90AA1 (heat shock protein 90 alpha family class A member 1)
- VIL1 (villin 1)
- SLC26A6 (solute carrier family 26 member 6)
- SLC7A9 (solute carrier family 7 member 9)
- CDHR2 (cadherin related family member 2)
- LRP2 (LDL receptor related protein 2)
- SLC34A1 (solute carrier family 34 member 1)
- MYO1A (myosin IA)
- SCIN (scinderin)
- HSP90AB1 (heat shock protein 90 alpha family class B member 1)
- DAB1 (DAB adaptor protein 1)
- USH1C (USH1 protein network component harmonin)
- ADD3 (adducin 3)
- SLC9A3 (solute carrier family 9 member A3)
- ESPN (espin)
- PEMT (phosphatidylethanolamine N-methyltransferase)
- SLC34A2 (solute carrier family 34 member 2)
- MYH10 (myosin heavy chain 10)
- RGS19 (regulator of G protein signaling 19)
- ITPR3 (inositol 1,4,5-trisphosphate receptor type 3)
- SLC34A3 (solute carrier family 34 member 3)
- SLC6A19 (solute carrier family 6 member 19)
- ATP6V0A4 (ATPase H+ transporting V0 subunit a4)
- PDZK1 (PDZ domain containing 1)
- GNA12 (G protein subunit alpha 12)
- TRPM6 (transient receptor potential cation channel subfamily M member 6)
- CYBRD1 (cytochrome b reductase 1)
- ACTN1 (actinin alpha 1)
- MYL6 (myosin light chain 6)
- MYO1E (myosin IE)
- CAPZA2 (capping actin protein of muscle Z-line subunit alpha 2)
- EZR (ezrin)
- MYO7B (myosin VIIB)
- DCXR (dicarbonyl and L-xylulose reductase)
- NHERF1 (NHERF family PDZ scaffold protein 1)
- MYO1C (myosin IC)
- SLC27A4 (solute carrier family 27 member 4)
- PLEC (plectin)
- DRD5 (dopamine receptor D5)
- SI (sucrase-isomaltase)
- SLC26A3 (solute carrier family 26 member 3)
- AQP1 (aquaporin 1 (Colton blood group))
- KCNK1 (potassium two pore domain channel subfamily K member 1)
- SLC6A14 (solute carrier family 6 member 14)
- SLC38A2 (solute carrier family 38 member 2)
- LCTL (lactase like)
- SLC11A2 (solute carrier family 11 member 2)
- MYO1B (myosin IB)
- NHERF4 (NHERF family PDZ scaffold protein 4)
- GNA13 (G protein subunit alpha 13)
- SLC5A6 (solute carrier family 5 member 6)
- SOAT2 (sterol O-acyltransferase 2)
- SLC22A12 (solute carrier family 22 member 12)
- ITLN1 (intelectin 1)
- SLC5A1 (solute carrier family 5 member 1)
- LIMA1 (LIM domain and actin binding 1)
- SLC3A1 (solute carrier family 3 member 1)
- CA4 (carbonic anhydrase 4)
- ACTR3 (actin related protein 3)
- MYL12B (myosin light chain 12B)
- SLC26A4 (solute carrier family 26 member 4)
- B4GALT1 (beta-1,4-galactosyltransferase 1)
- EPS8 (EGFR pathway substrate 8, signaling adaptor)
- GIPC1 (GIPC PDZ domain containing family member 1)
- SLC75A1 (solute carrier family 75 member 1)
- ATP8B1 (ATPase phospholipid transporting 8B1)
- MME (membrane metalloendopeptidase)
- SLC22A5 (solute carrier family 22 member 5)
- VCL (vinculin)
- MYH14 (myosin heavy chain 14)
- ENPEP (glutamyl aminopeptidase)
- SHANK2 (SH3 and multiple ankyrin repeat domains 2)
- CLTRN (collectrin, amino acid transport regulator)
- SLC46A1 (solute carrier family 46 member 1)
- CUBN (cubilin)
- PTH1R (parathyroid hormone 1 receptor)
- RALGDS (ral guanine nucleotide dissociation stimulator)
- FLNB (filamin B)
- DNM1L (dynamin 1L)
- TMPRSS15 (transmembrane serine protease 15)
- FLII (FLII actin remodeling protein)
- MYO1D (myosin ID)
- SLC17A3 (solute carrier family 17 member 3)
- CD36 (CD36 molecule (CD36 blood group))
- PLS1 (plastin 1)
- MYH9 (myosin heavy chain 9)

Gene list: Brush border
